Kinase: STK26 (serine/threonine kinase 26)
Organism: Homo sapiens
Source: KEA3, mentha library
Content: binding partners from mentha

Interacting proteins (62):
- APP (amyloid beta precursor protein)
- ASNS (asparagine synthetase (glutamine-hydrolyzing))
- ATIC (5-aminoimidazole-4-carboxamide ribonucleotide formyltransferase/IMP cyclohydrolase)
- BMP7 (bone morphogenetic protein 7)
- CAB39 (calcium binding protein 39)
- CAPN2 (calpain 2)
- CAPNS1 (calpain small subunit 1)
- CCM2 (CCM2 scaffold protein)
- CEP152 (centrosomal protein 152)
- CEP76 (centrosomal protein 76)
- CTTNBP2 (cortactin binding protein 2)
- CTTNBP2NL (CTTNBP2 N-terminal like)
- DCTN1 (dynactin subunit 1)
- DUSP19 (dual specificity phosphatase 19)
- DYNLL1 (dynein light chain LC8-type 1)
- ELAVL1 (ELAV like RNA binding protein 1)
- FAM174A (family with sequence similarity 174 member A)
- FGFR1OP2 (FGFR1 oncogene partner 2)
- GOLGA2 (golgin A2)
- GRB14 (growth factor receptor bound protein 14)
- IKBKB (inhibitor of nuclear factor kappa B kinase subunit beta)
- IKZF3 (IKAROS family zinc finger 3)
- MAGIX (MAGI family member, X-linked)
- MOB4 (MOB family member 4, phocein)
- MOS (MOS proto-oncogene, serine/threonine kinase)
- MYO1E (myosin IE)
- NDUFAF1 (NADH:ubiquinone oxidoreductase complex assembly factor 1)
- NEDD4 (NEDD4 E3 ubiquitin protein ligase)
- OGFOD1 (2-oxoglutarate and iron dependent oxygenase domain containing 1)
- PDCD10 (programmed cell death 10)
- POLR2M (RNA polymerase II subunit M)
- PPP2CA (protein phosphatase 2 catalytic subunit alpha)
- PPP2CB (protein phosphatase 2 catalytic subunit beta)
- PPP2R1A (protein phosphatase 2 scaffold subunit Aalpha)
- PROSER2 (proline and serine rich 2)
- PTPA (protein phosphatase 2 phosphatase activator)
- RAF1 (Raf-1 proto-oncogene, serine/threonine kinase)
- RGS2 (regulator of G protein signaling 2)
- SCPEP1 (serine carboxypeptidase 1)
- SIKE1 (suppressor of IKBKE 1)
- SLMAP (sarcolemma associated protein)
- SNRNP27 (small nuclear ribonucleoprotein U4/U6.U5 subunit 27)
- SNW1 (SNW domain containing 1)
- SRPK1 (SRSF protein kinase 1)
- STK24 (serine/threonine kinase 24)
- STK25 (serine/threonine kinase 25)
- STK26 (serine/threonine kinase 26)
- STRIP1 (striatin interacting protein 1)
- STRIP2 (striatin interacting protein 2)
- STRN (striatin)
- STRN3 (striatin 3)
- STRN4 (striatin 4)
- TAOK1 (TAO kinase 1)
- TBCB (tubulin folding cofactor B)
- TEPSIN (TEPSIN adaptor related protein complex 4 accessory protein)
- TRAF3IP3 (TRAF3 interacting protein 3)
- TRAF6 (TNF receptor associated factor 6)
- TRIM27 (tripartite motif containing 27)
- TUBB3 (tubulin beta 3 class III)
- TWF2 (twinfilin actin binding protein 2)
- UBXN1 (UBX domain protein 1)
- VBP1 (VHL binding protein 1)
